PFOCR Pathways 2023
Organism: Homo sapiens
Source: Enrichr
Each entry lists genes read from a pathway figure of a published paper.

MYC, CDK2, PTEN, MTOR, EGFR, MDM2 (PMC4334449 F1)
BAD, BCL2, PTEN, PPL, MTOR, PML (PMC7823498 F1)
RXRA, CCND2, CDK4, RARB, RBBP8, BID, MAP4K5 (PMC4336821 F7)
POMC, TYRP1, DCT, MITF, TYR (PMC4336945 F3)
STAT1, STAT2, IRF9, TYK2, JAK1 (PMC4337546 F7)
RNF43, FBXW7, ZNRF3, APC, SMURF2, SMAD7, ITCH (PMC3989668 F3)
CASP8, TRADD, BAX, FADD, BID (PMC4339020 F1)
MYD88, NLRP3, CASP1, VCAM1, CD36, ICAM1, LDLR (PMC4339278 F1)
EDA, STH, MAEA, NADK, PTS (PMC4340650 F1)
TH, MTHFD2, MTHFD1, SOD1, SOD2 (PMC4340667 F4)
IL7, BCL2, BAX, JAK3, JAK1 (PMC434255 F13)
TG, CPT1A, XBP1, PPARA, DGAT1, FAS, TRAF2, ATF6 (PMC5966753 F7)
APC, TAFAZZIN, CDH1, LRP6, LRP5 (PMC4344844 F3)
ZNRF3, GSK3B, APC, LRP6, LRP5, IQGAP1, LGR4, RAN (PMC4344846 F2a)
SMAD3, SMAD2, JAG1, EGF, SMAD5, SMAD1, CDH1, BMP7 (PMC4344885 F6)
MAT2A, GSTA2, CHAC1, GSTA1, CSAD, CARS1 (PMC4345858 F9)
ZEB1, CASP8, WNT11, FAS, MYC, TP53 (PMC4346003 F5)
TBK1, GRB2, RALGDS, PDK1, TIAM1 (PMC4243705 F4)
GSK3B, MAK, PTEN, SPRY1, SMAD7, FOXO3, HDAC8 (PMC7714932 F3)
JUND, MARCKS, ATF1, GAP43, BAD, BDNF, CREM, ATF1-PS (PMC2763507 F1)
NRAS, BCR, SYK, MMUT, BRAF, RAF1 (PMC4347221 F1)
CCR2, CCL12, CXCR1, CCL5, FPR2, CCL2, CXCL1, CCR5 (PMC4347943 F1)
IDH1, RB1, CDK4, PTEN, GRB2, MTOR, MDM2 (PMC5250671 F1)
ATG3, ATG10, ULK1, ATG7, ATG5, ATG13, ATG12 (PMC4349374 F1)
CXCR4, STAT3, CDK4, CDK2, LRRC4 (PMC4349622 F2)
INSR, GAB1, IGF1, IGF2, GRB2, PDK1, MTOR, IGF1R (PMC4349729 F2)
SMAD2, STAG2, TFDP2, SMAD4, MYC, BRCA1 (PMC4350105 F7)
BECN1, MAVS, TBK1, IRF3, TLR9, ULK1, TLR7 (PMC4350422 F1)
TLR2, TLR1, MYD88, C5, MAL, SMURF1, TCN1 (PMC4352384 F5)
TLR2, TLR1, C5, GSK3B, CXCR4, NLRP3, TCN1, TLR4 (PMC4352384 F6)
APC2, WIF1, AXIN1, RAC1, WNT1, DKK3 (PMC6942938 F1)
MECP2, YY1, LIMK1, BDNF, SIRT1, MTOR (PMC4353374 F2)
ACLY, PRDX6, FASN, MGST3, ADTRP, MGST1, BAAT, AIG1 (PMC6463562 F6)
EGF, BDNF, SRF, SMN1, GRB2, SMN2, ELK1, EGFR (PMC4356243 F5)
CRB2, GHR, BAD, FN1, PDK1, MTOR, RAF1 (PMC4357785 F6)
NQO1, JUND, JUN, CSF2, KEAP1, HMOX1, JUNB, BACH1 (PMC4358097 F11)
AR, CYP2C9, CYP2C66, STAT3, CYP2C65, CYP1A2, CYP3A4 (PMC4359241 F2)
LIPG, CETP, BMP3, EDN3, FABP7, INSIG1, EMP1, DBI (PMC4359534 F7)
PROC, FES, POR, RPIA, FER, ADK (PMC5494993 F6)
ADAM10, TYROBP, TSPAN12, TREM2, CD33 (PMC4362880 F1)
